Phase I - Functionalization of compounds
Homo sapiens, miEAA, miRPathDB Reactome mature

microRNAs (3):
hsa-miR-6745, hsa-miR-363-5p, hsa-miR-6826-5p
